# stat2

Organism: Homo sapiens
Source: Harmonizome dataset GeneRIF Biological Term Annotations
Set type: biological term
Association: gene-biological term associations from literature-supported statements describing functions of genes
Measurement: association by literature curation

signal transducer and activator of transcription 2, 113kDa. The protein encoded by this gene is a member of the STAT protein family. In response to cytokines and growth factors, STAT family members are phosphorylated by the receptor associated kinases, and then form homo- or heterodimers that translocate to the cell nucleus where they act as transcription activators. In response to interferon (IFN), this protein forms a complex with STAT1 and IFN regulatory factor family protein p48 (ISGF3G), in which this protein acts as a transactivator, but lacks the ability to bind DNA directly. Transcription adaptor P300/CBP (EP300/CREBBP) has been shown to interact specifically with this protein, which is thought to be involved in the process of blocking IFN-alpha response by adenovirus. Multiple transcript variants encoding different isoforms have been found for this gene. [provided by RefSeq, Mar 2010] (NCBI Entrez Gene Database, 6773)

Genes (35):
- SOCS1 (suppressor of cytokine signaling 1)
- IFNA1 (interferon alpha 1)
- SMARCA4 (SWI/SNF related BAF chromatin remodeling complex subunit ATPase 4)
- ANP32A (acidic nuclear phosphoprotein 32 family member A)
- IFNB1 (interferon beta 1)
- IRF1 (interferon regulatory factor 1)
- RCAN1 (regulator of calcineurin 1)
- CEBPE (CCAAT enhancer binding protein epsilon)
- IFIT3 (interferon induced protein with tetratricopeptide repeats 3)
- IFNG (interferon gamma)
- FBXW7 (F-box and WD repeat domain containing 7)
- CLDN4 (claudin 4)
- IFNAR1 (interferon alpha and beta receptor subunit 1)
- TP73 (tumor protein p73)
- IRF7 (interferon regulatory factor 7)
- NFKB2 (nuclear factor kappa B subunit 2)
- UBR4 (ubiquitin protein ligase E3 component n-recognin 4)
- IRF9 (interferon regulatory factor 9)
- PDCD1 (programmed cell death 1)
- STAT1 (signal transducer and activator of transcription 1)
- CREBBP (CREB binding lysine acetyltransferase)
- RUVBL2 (RuvB like AAA ATPase 2)
- JAK1 (Janus kinase 1)
- EZH2 (enhancer of zeste 2 polycomb repressive complex 2 subunit)
- STAT2 (signal transducer and activator of transcription 2)
- CXCL8 (C-X-C motif chemokine ligand 8)
- DDB1 (damage specific DNA binding protein 1)
- JUND (JunD proto-oncogene, AP-1 transcription factor subunit)
- PCBP2 (poly(rC) binding protein 2)
- TP53 (tumor protein p53)
- TYK2 (tyrosine kinase 2)
- RUVBL1 (RuvB like AAA ATPase 1)
- IRF8 (interferon regulatory factor 8)
- IFNAR2 (interferon alpha and beta receptor subunit 2)
- BRCA1 (BRCA1 DNA repair associated)
